# Agenesis of pineal gland

Organism: Homo sapiens
Source: Human Phenotype Ontology gene annotations

Failure to develop of the pineal gland, defined clinically as the absence of the pineal gland with no indication of the pineal gland even having been present.

Genes with this phenotype in their diseases (1):
- VAX1 (ventral anterior homeobox 1): microphthalmia, syndromic 11 (OMIM:614402, 1/1)

Identifier: HP:0012687
Parent terms: is a Aplasia/Hypoplasia involving the central nervous system; is a Abnormal pineal morphology
